Organism: Homo sapiens
Source: Harmonizome dataset GDSC Cell Line Gene Expression Profiles
Set type: cell line
Association: gene-cell line associations by differential expression of gene across cell lines
Measurement: gene expression by microarray

High expression (262):
PVALB, CRYBB1, CX3CR1, MAF, ITGB7, LCT, MRM1, TIPIN, ABHD3, UBIAD1, CXCL9, NDC1, CD8B, UBA5, UCHL5, DIMT1, CLPX, POLD2, PSMG1, SLC19A1, PREB, SIGLEC7, HSPE1, COX5A, CCDC86,
ORC1, RABEPK, NADK, POLR3E, NOL7, PPIH, SLC25A17, MRPL35, POLA2, DNAJA3, SRPRB, ACTL6A, POLR3K, TRIP13, SSR3, CCR1, LGMN, UNC93B1, NOP56, TXNL4A, NDUFV2, TAF5L, NDUFAB1, MRPL3, CHAF1A,
EBP, SHCBP1, SLC37A4, CD28, RNASEH1, DCTPP1, TENT5C, ALG3, SPCS1, GRIA4, CHST12, IGLV2-14, HIBCH, EBNA1BP2, GSPT1, LEFTY2, ZWILCH, DUSP22, SNAPC5, SRM, ST6GALNAC4, TIMM10, CTRL, SLC25A20, DPM2,
TEX14, ALG8, ADAP2, ARID5A, LOC284244, ADAM23, ZBTB38, NXF3, POLQ, TIMM8B, PAGE1, KCNAB1, PAK1IP1, CBR3, LSM5, ATP5PO, MRPS34, FH, ACD, PDSS1, MAL, MYO5A, EEF1E1, PPP4R3B, PUS7,
CDV3, PRDX4, MCM6, MCTS1, WDR74, TMX2, IRAK1, NSDHL, BUD23, GNPTAB, FEN1, NUP153, CYBB, SLC43A3, SNU13, BUB1, TXNDC5, EIF2B3, MMACHC, CLIC2, MCM10, CSF2RB, NUTF2, TAP2, CD38,
RNASE6, SS18L2, ARPC5L, PPAN, ABCG2, PWP2, HCCS, DBF4, CD320, NPRL2, ACAT1, CCR2, WHRN, CHCHD2, GCDH, UTP11, DPH2, SETD6, SERP1, FKBP11, CPNE3, SH3GLB2, ARPP19, GLT8D1, MTO1,
TREH, ANKRD12, RNF10, LRRC59, CALCRL, ORMDL2, SLC16A10, SIGMAR1, HSD17B8, AUP1, PTCD2, SSBP1, SLC25A10, ATP5MC1, GTF2A2, SUPT7L, JCHAIN, ATP5IF1, PPP2R1B, ACTL8, PQBP1, DDN, PCP4, IFRD2, TMT1A,
RFC4, DEPTOR, GMNN, MFSD1, ADPGK, UCK2, GPD1, FAM86C1P, PRSS2, ANAPC1, HSD17B10, USP7, VARS1, IGL, EMC1, CSTF2, RCC1, TNFRSF17, IQGAP2, RIOK2, NSUN5P2, IMP3, SRP19, RPP40, ADCY7,
LAP3, CREG1, RAB36, UBE2E1, PKMYT1, WDR12, MBNL1, LSM3, MCAT, GPR63, COBL, SNRPA1, MTR, ST3GAL6, SEC61B, RBBP7, PRSS3P2, CACYBP, CDC25A, GINS1, NOL9, UBE3C, POLR2J, MSH5, CLEC7A,
LYRM4, POP7, MORC1, CLP1, APOBEC3B, CDC6, RASAL1, FANCI, HSPA14, CNDP2, IFI30, SSNA1, CYB561D2, RINT1, PTDSS1, POP5, MRPL11, R3HDM1, KAT2A, DERL1, OSBPL11, RRP1B, PRPS1, ODC1, AARSD1,
RNF126, TNFRSF13B, TRIM27, DENND4A, GMPPB, FOXO3, CHEK1, KIR3DX1, USP14, CENPS, PRSS1, TTC13

Low expression (383):
ZCCHC2, MAP4K4, ATP6V1E1, YPEL5, DNMBP, PERP, TAF13, TTLL3, PTPN12, DAAM1, CALD1, PNMA1, COL3A1, RAB13, HK1, GAD1, PHACTR2, GRIK2, MAPK8IP1, ANKLE2, ARFGEF1, TRAF3IP2, SH3YL1, CBLB, GNAL,
ESM1, FUT4, PCDHGA3, KIF13A, ZMYM1, CDC42BPB, PHF2, PPP1R15A, ADRA2C, R3HDM2, LIMA1, TBX5, KLHL22, TP53I11, CRHR2, SUPT20H, GAB2, SLC12A4, ATXN2, ABI2, IL11RA, ACOT11, TRAF3, SPIDR, RASSF3,
BCL6, AKR1C4, DPF3, SYT1, SOCS6, CYP3A4, MBTPS1, ARHGEF10, KDM6A, DCHS1, FAF1, UNC119, SCCPDH, CELP, POU6F1, MICAL3, PCGF3, COL7A1, DNAL4, TPM2, SEMA4F, DENND5A, PAPSS2, CRTC3, BMPR1A,
SCGB2A2, IGHG1, TP53TG1, DYNC2LI1, DYRK3, GNAQ, HAS2, TAB2, CDKN2C, UBE2W, HABP4, DDIT3, SNX6, GJA5, TNNT2, CRKL, PECR, HHAT, MN1, GFPT2, PRMT2, SCN1A, ETNK2, ITPKC, NSG1,
RYBP, MATCAP2, RRP8, SOCS3, TLR5, ZMYM5, LRFN3, RHOC, NUBPL, PDLIM7, MIP, HESX1, SNX7, AHDC1, GOLPH3, BTG1, AGL, TCEAL1, BCL2L13, HBEGF, TSPAN15, BAHCC1, SFRP4, MSRB2, LYST,
ARMCX5, ABCD4, ZNF177, SLC30A9, AHR, RGCC, TP53BP2, PAX2, SOX4, CCNI, SPATA7, CCNG2, LRRC1, HOXA10, PDE6B, NRBP1, ECHS1, LPGAT1, CDC42BPA, MYF5, RAPGEF2, MMRN2, PNRC1, KLHL29, ADAM7,
WSB2, GPRASP3, APH1B, PLXNB1, ITGB8, FOXP1, PEX11A, LRRC49, MAP2, RFPL1S, INPP5J, XPNPEP1, EXT2, ANO1, PPP2R5B, PYGO1, PI4KA, CALCOCO1, ADRA1D, RIN3, GRHPR, DZIP3, ST3GAL4, SLC10A1, ANXA3,
B4GALT4, H2AJ, PLTP, CORO1B, FLNC, CIB2, CENPB, KERA, CAPNS1, DCAF10, CCSER2, ITGB1, SULT1E1, TP53I3, MIER2, AFAP1, MSC, FKBP9, AP2A2, AP4S1, DCUN1D4, BEX3, CROT, ATN1, RNF130,
LGALS3BP, AGFG1, GDF15, RWDD2A, KRT8, STN1, GMFB, EGR1, PTK2, CCDC88A, MED15, STK3, MFHAS1, PTBP2, OLFML1, RALGAPB, TUBGCP2, PTN, MTMR3, GRM8, MAPK1, DOC2A, MEAK7, MYL4, GPR68,
CEP70, GDAP2, ZBTB20, MMP25, COL11A2, IFT88, MYEF2, CACNG1, ASPH, RAB9BP1, DLGAP1, FKRP, USP46, TTBK2, ACO1, USP12, CRIP2, DDHD2, DPPA4, CLIP2, SPAG7, GRB10, OTC, CAMK2G, AP2B1,
MYOC, TTLL1, TTLL7, POLL, MAS1, FAIM, ACTR1A, MDM4, SNAP29, LHFPL6, FBN2, ZIC3, ZFAND3, FOXE1, H6PD, GATA3, TLE2, DRC4, CRYL1, SOS2, NAV3, ZSCAN18, EIF5A2, SARS1, SDC4,
MLC1, CLDN10, TENM2, SIX6, GDI1, TOP3B, ERMAP, NMT2, RHAG, REL, HYI, ARHGAP35, ERCC1, TOM1, GAL3ST4, OSBP2, HCN4, COL4A1, DBNDD2, NMU, ATG14, NR3C2, KCND3, UBE2C, TNFAIP1,
AREL1, TEX13B, CYP1A2, GOLGA3, PPP4R1, WASF1, ADAMTS5, SDCBP, SNTB1, PRKAA2, SEPTIN11, CTNND1, RGS3, COTL1, ZBED2, SPMAP2, MARK4, ARHGEF6, THBS4, PKIG, TIAM1, TWSG1, CYP1B1, LYVE1, RRAS2,
SLC38A4, NHLRC2, SORBS2, PPP1R13L, PPFIBP1, DYNC2I1, KIF5B, AHCYL1, SRF, ATP1A3, TFAP2A, PEX12, PRKCA, MEG3, GALNT8, SEPTIN8, TTC3, CHIC2, RNF43, KLHL23, GATAD1, FEZ1, VAT1, CTNNBIP1, CA3,
EHBP1, FSCN1, PFKFB2, CHRNA9, CCN1, IL36R, ITGBL1, DLGAP4, GSN, MAPRE3, TSG101, SRPX2, RALB, ACTN4, SLC4A8, UGDH, CPS1, ABI3BP, GALNT11, MLF1, PLSCR2, CCL11, CCL13, HERC2, ILK,
MICU1, USP32, ZNF133, DBP, INPPL1, TLCD3A, ABAT, DCBLD2

Set: RPMI-8226
